# autosomal recessive spinocerebellar ataxia 14

Organism: Rattus norvegicus
Source: Alliance of Genome Resources disease annotations
Evidence codes: IEA electronic annotation

An autosomal recessive cerebellar ataxia that is characterized by delayed psychomotor development, severe early-onset gait ataxia, eye movement abnormalities, cerebellar atrophy on brain imaging, and intellectual disability and that has material basis in homozygous mutation in the SPTBN2 gene on chromosome 11q13.

Associated genes (1):
- Sptbn2 (spectrin, beta, non-erythrocytic 2): implicated via orthology, IEA based on SPTBN2 (Hsa)

Identifier: DOID:0080058
Synonyms: autosomal recessive cerebellar ataxia, spectrin-associated, 1; SCAR14; SPARCA1; spinocerebellar ataxia, SPTBN2-related
Parent terms: is a autosomal recessive cerebellar ataxia
